cirrhosis - dystonia - polycythemia - hypermanganesemia syndrome
Homo sapiens, GenCC gene-disease validity submissions

Identifier: MONDO:0013208

Genes (1):
- SLC30A10 (solute carrier family 30 member 10): strong (autosomal recessive, Genomics England PanelApp); strong (autosomal recessive, Labcorp Genetics (formerly Invitae)) PMID:22341971 PMID:22341972; supportive (autosomal recessive, Orphanet) PMID:22341972; strong (autosomal recessive, PanelApp Australia) PMID:22341971 PMID:22341972
